Organism: Drosophila melanogaster
Source: FlyEnrichr library GO Biological Process 2018
Set type: genes annotated to a Gene Ontology biological process

Genes (9):
CG8060, CG8441, dap, krz, l(2)gl, par-6, pcs, PRAS40, Pten

Set: negative regulation of protein kinase activity (GO:0006469)
